# rumen epithelium

Organism: Homo sapiens
Source: Harmonizome dataset TISSUES Text-mining Tissue Protein Expression Evidence Scores
Set type: tissue
Association: protein-tissue associations from automated text-mining of biomedical literature
Measurement: association by text-mining

The rumen epithelium is the tissue which lines the largest of the four fore stomachs in the ruminant animal -cows and sheep. Rumen epithelial cells are important because they are responsible for the absorption of nutrients from the rumen into the blood. (BRENDA Tissue and Enzyme Source Ontology, BTO_0001195)

Genes (71):
MAGT1, ACAT1, SLC16A1, MGAM, BDH1, HMGCS1, HMGCS2, ATP6V0A1, ACTR3, AQP10, TRPM7, DNAH8, SLC16A4, KIR2DL3, SLC16A3, CA5A, PRDX6, ATP5F1B, KIR2DL1, ATP1A4, FFAR2, AASDHPPT, ATP1A1, ESD, CA5B,
SLC26A6, IGFBP5, CA1, SLC9A1, ATP11A, A4GALT, ESRRA, SLC26A3, CLDN1, SLC16A7, EP300, AQP8, AQP7, CLDN7, CA8, CA14, TST, RAB3D, CA6, CA7, CA12, ALDH1A1, S100G, IGFBP6, CA13,
DSG1, IGF1R, MCM8, IGF1, ACLY, INS, CLDN4, PPARD, P4HB, PPARA, IGFBP3, CA3, AQP3, CREBBP, COX5A, CA9, LRP5, SERPINH1, FSCN1, HSPA8, IDH2
